Organism: Danio rerio
Source: Gene Ontology annotations
Aspect: cellular component
Evidence codes: IDA direct assay; IEA electronic annotation; IGI genetic interaction; ISS sequence or structural similarity

Genes annotated directly (4):
- gja10b: located in, IDA PMID:17299759; IEA; ISS PMID:14583621
- gja1a: located in, IGI with gja1b PMID:19808035; IEA
- gja1b: located in, IDA PMID:19808035; IEA
- gjd2b: located in, IDA PMID:15282192; IEA

Genes annotated directly: located in, IEA (25):
gja3 gja10a tjp1a gjb1a specc1la tjp1b specc1lb gjc1 gjd4 gja12.1 pknox2 gjd6 gjd1b panx1b gjc4b gjb1b gja13.2 si:dkey-91f15.8 gjb9a gja8a gja5a gjc4a.2 si:ch211-195o20.7 gjb9b specc1

Further genes annotated to more specific terms (3):
- gje1a
- gjz1
- gja12.2

GO term: gap junction
A cell-cell junction composed of pannexins or innexins and connexins, two different families of channel-forming proteins.
Identifier: GO:0005921
Synonyms: communicating junction; gap junction macula; gap junction plaque; macula communicans; zonula communicans
Parent terms: is a cell-cell junction
Child terms with annotated genes: connexin complex (24)
